olfactory receptor activity
Bos taurus, Gene Ontology annotations

Combining with an odorant and transmitting the signal from one side of the membrane to the other to initiate a change in cell activity in response to detection of smell.

Identifier: GO:0004984
Synonyms: odorant receptor activity
Parent terms: is a transmembrane signaling receptor activity
Child terms with annotated genes: G protein-coupled olfactory receptor activity (2)
Aspect: molecular function
Evidence codes: IBA biological aspect of ancestor; IEA electronic annotation

Genes annotated directly: enables, IEA; IBA (570):
OR52AB2, OR5AK30, OR1AH6, OR4X2, OR1AE1, OR8S10, OR51L1B, OR4D9, OR1J4F, OR6C38, OR2L3C, OR51P1, OR51P1B, OR1J31, OR2F2, OR1J4C, OR56B42, OR10AG1, OR52E2, OR2K2, OR4D32, OR7A90, OR5P1G, OR7G51, OR2G6,
OR10V1, OR10S1, OR6C63, OR5T1B, OR4G8, OR2A13, OR4N2C, OR1E1F, OR4F71, OR1P1, OR4D11, OR51L4, OR13C11, OR52B2, OR2B3B, OR2T55, OR8B9C, OR1E1H, OR2T16, OR8S24, OR52I11, OR5K22, OR7A10B, OR4D31, OR7A96,
OR13H1, OR2W53, OR51G4, OR2T26, OR1J32, OR52D1D, OR1J4, OR51F2, OR10G1, OR6C4, OR2AV13, OR8A1, OR10R2, OR52B4K, OR6C5H, OR2B8M, OR2AV11, OR1B1, OR13P8, OR51A4, OR8D2, OR4K3, OR52I1B, OR52E8, OR7A110,
OR6S1, OR7G44, OR1J4D, OR2T1, OR1L19, OR8A1C, OR4L18, OR5I1, G3N012, OR2G1, OR52AB9, OR1N1, OR6C74, OR4F15, OR2B11, OR13F1, OR5P1C, OR9E2, OR7G7, A0A3Q1MC31, OR52A1E, OR5P76B, OR10AG63, OR2D4, OR52S23,
OR8G47, OR4D5, OR13A1, OR4F14, OR8J17, OR1J4B, OR8A1F, OR10AG64, OR9S15, OR1K1, OR6AA1, OR10D3, OR5A1, OR9K2H, A0A3Q1LNF5, A0A3Q1N6T6, OR51S1, OR8B60, OR6C280, OR3A10, OR56A1, OR7A103, OR7A85, OR8G3, OR5K20,
OR5AS1, OR10J2, LOC509830, OR5L20, OR6B2, OR9S3, OR51F23D, OR2W6, OR1M1, OR6C7F, OR52Z1, OR6F1, OR6C75, OR52D1, OR2AE1, OR52A5, OR1O9, OR8B4, OR10G6, OR13P11, OR13C2E, OR13P16B, OR6C288, OR10AG75, OR52B4L,
OR52S20, OR5AU1, OR1D3, OR2T27, OR2AV1, OR1F1, OR8B69, OR1L20, OR10AG83, OR4C174, OR1I4, OR51L1C, OR2G3, OR10AL41, OR13D2, A0A3Q1LYS1, OR2T22, OR6A2, OR6B17, OR6C2F, OR2N1O, OR13C8, OR10G9E, OR10AH1, OR10D5,
OR8J3, OR4C146, OR5L1C, OR8C26B, OR2B7, OR6C4C, OR8S2, OR1L8H, OR9I2, OR10C1, OR4K15, OR8B1S, OR2T13, OR7C2, OR8U9, OR10D1M, OR2B28, OR10H1I, OR6N1, OR6C202, OR52S6, OR4C180, OR4Q2, OR52AB4, OR2C1,
OR8K5, OR7A78, OR4P7, OR52H9, A0A3Q1LU72, OR6C5, OR2AZ1, OR10AL42, OR8B1Q, OR5O1, OR8H13, OR5AK31, OR10J3, OR4E2, OR5D65, OR7A115, E1BCD7, OR1A1, OR1F1E, OR5W1, OR1AF1, OR10A3F, OR5C1, OR52A1F, OR52R1E,
OR2D3, OR5P1D, OR1J33, OR5W26, OR6M2C, OR13F1B, OR4K36, OR5E1, OR5K21, OR8S25, OR52W1, OR2AV14, F1MEC4, OR8J16, OR52U1D, OR13C7L, OR1F1C, OR2H10, OR10P25, G3MZB9, OR52E15, OR2L13, OR6C7G, F1MCQ2, OR2D2,
OR8C26, OR5AE4, OR2T6, OR51M1, OR1A1C, LOC616658, E1BEP1, OR2V1, OR2W3, OR2G27, OR2AK3, OR8K64, OR1L8D, OR52J1, OR52AC1, OR52A1G, OR4N5, LOC107133172, OR4K2, OR10J1, OR2B6, OR52N1, OR10K1B, OR1L8E, OR10K1,
OR51D1, G5E6E0, OR52B4, OR51H5, OR52U1, OR5M5, OR4K6, OR2M10, OR1AK3, OR52B3, OR4A2I, OR11L1, OR5D18K, OR8S26, OR5W2B, OR10AA1, OR2D3G, OR8D4, OR52D3, OR10G3, OR14P2, OR4E1, OR1L22, OR10A6, OR5P86,
OR5F2B, OR52E3, OR5P1, OR51R1, OR5F2C, OR7A129, OR51AB4, OR1A1D, OR2Z2, OR2W3D, OR10R3, OR1Q1, OR9K1B, OR51A8, OR6C8, OR10AA1C, OR51E2, OR4F72, OR8K63, OR10H1, OR5B12, OR13C7C, LOC521350, OR52I1, OR4A2C,
OR2T3C, OR2M16, OR8B8, OR2H1D, OR5B24, OR1N2, OR5H28, OR4K55B, OR5K19, OR10W4, OR6C1Q, OR6C17, OR5AE3, OR8B1, OR8B1AU, OR51F4, OR2N1, OR51F5C, OR4C175, OR6C22, OR5W39, OR10J5, OR51K2, OR51A7, OR6D16,
OR4L1, OR9Q6, OR8G3M, OR9S41, A0A3Q1N7Q7, OR8K1, OR8K1B, OR4C160, OR10P1, OR8C7, OR8A1E, OR2F2B, OR6B3, OR10H4N, OR2L2, OR13C7B, OR51F1, OR6C304, OR2T61, OR56B42B, OR6K6, OR8B9, OR1AB2, OR51AG1, OR2B7C,
OR7A91, OR51F1B, OR7A88, OR8J2E, OR52AB10, OR4C1I, OR51T1, OR1L21, OR2B4, OR9S40, OR5T2, OR2L2C, OR8S1, OR4G18, OR8J15, A0A3Q1MDN7, OR52A1, OR2T3, OR2AV2, OR13L12, OR2P2, OR8J19, OR5K8, OR52Z19, OR6C269,
F1MDY8, OR1I3, OR14J1, OR13C7, OR6C1R, OR4F67B, OR2B7B, OR7G8, OR6Y1, OR2V2, OR5AZ2, OR4L17, OR10K2, OR4K35, OR4Q3, E1BL28, OR8D6, OR52J3D, OR14J12, OR13D2C, OR51G2, OR52Z12, OR2Y1, OR1J26, OR1L8,
OR2Z1, OR51F5, OR52N5, OR1L8C, OR9S36, OR7G46, OR4M1, OR10AI1, OR13C2, OR2AD1, OR5B143, OR2T60, OR10D4, OR10K1C, OR5B141, OR4N4, OR2M4, OR51A8B, OR2H1, OR2G28, OR52J3, OR51A57, OR5W2, OR10G9G, LOC615902,
OR6B18, OR10U1, OR52A1C, OR10H1G, OR6P1, OR6K4, OR4H12, OR51V22, OR2AJ9, OR9S33, OR6C1, OR13C7J, OR56B2C, OR8K3B, OR4G2, OR52H1, OR2V2D, OR7A153, F1MGD9, OR5K1, OR2T3B, OR6V1, OR10A3G, OR1D3B, OR4B1H,
OR8S27, OR52E58, OR1I1, OR8AR1, OR5H36, OR13C2D, OR6K5, OR2B2, OR2W2, OR2L3, OR9I17, OR2B2D, OR13C2C, OR2B3, OR4K1, OR5W2C, OR1L1, OR51S1B, OR5W27, OR7A119, OR8B1U, OR4C27, OR12D2G, OR2T4, OR6M2,
OR51L16, OR51A49, OR8S15, OR3A2B, OR1J4E, OR52S27, OR2T54, OR3A4, OR4D6, OR2L2B, OR52A1H, OR10G1C, OR2T2, OR52AD1, OR2Z11, OR51H1, OR5BJ2, OR1AF3, OR56B2E, OR10Z1, OR2C3, OR5M10C, OR6M7, OR5W2D, OR52N4H,
OR4G9, OR52A24, OR8S8, OR4X5, OR5P4, OR2T62, OR10D5C, OR51V21, OR4D11B, OR1E2B, OR51H8, OR10AG65, OR5F2, OR2T11, OR7E188, OR8I2, OR4N2, OR51F5B, OR13P2, OR6C76, OR8J3F, OR5B12C, OR6N2, OR2T63, OR9K2I,
OR4K5, OR1G4, G5E6G0, OR8B12, OR11H12, OR7C19, OR4D9D, OR12K5, OR2T29, OR8B3, OR5B146, OR2O2, OR8K60, OR2W4, OR6E1, OR2AT2C, OR7G50, OR2C3B, OR5AK6, OR6Q1

Genes annotated directly: enables, IEA (357):
A0A3Q1MSC3, A0AAA9RRH1, A0AAA9RUM1, A0AAA9RY16, A0AAA9S4R5, A0AAA9S609, A0AAA9SAI6, A0AAA9SNT8, A0AAA9SSJ5, A0AAA9SXU0, A0AAA9T087, A0AAA9T1H1, A0AAA9T1Q4, A0AAA9T2J4, A0AAA9T3F0, A0AAA9T9L6, A0AAA9TDV9, A0AAA9THQ3, A0AAA9TJH7, A0AAA9TQU2, A0AAA9TS10, A0ABI0NK42, A0ABI0NKX0, A0ABI0NL18, A0ABI0NMB5,
A0ABI0NP73, A0ABI0NR55, A0ABI0NRX9, A0ABI0NS86, A0ABI0NW30, A0ABI0NX41, A0ABI0NZT2, A0ABI0P0R9, A0ABI0P114, A0ACM8Q9A2, LOC104972581, LOC132342092, LOC526989, LOC785858, LOC789275, OR10A3I, OR10A4, OR10A5, OR10A5G, OR10A5L, OR10A7, OR10AB2, OR10AB6, OR10AK15, OR10AK7,
OR10AL40, OR10AL43, OR10H2B, OR10H4, OR10H4H, OR10H4I, OR10H4T, OR10R3E, OR10T1, OR10T2, OR10X1, OR10X1C, OR10X1D, OR11A1, OR11A12, OR11G2, OR11G29, OR11G2B, OR11G2C, OR11G7, OR11G9, OR11H12B, OR11H4, OR11H6, OR11H7,
OR11J13, OR11J4, OR11J6, OR12D18, OR12D2, OR12D20, OR12D21, OR12D23, OR12D2E, OR12D2F, OR12D3, OR13C1, OR13C3, OR13E1, OR13E10, OR13E12, OR13J1B, OR13J1C, OR1AH3, OR1E2, OR1J6, OR1L13, OR1L4, OR1L6C, OR1L8F,
OR1S7, OR1S8, OR2A12, OR2A14, OR2A61, OR2A62, OR2A65, OR2A66, OR2A67, OR2A69, OR2A7, OR2A70, OR2AG1, OR2AG1E, OR2AG1G, OR2AG2, OR2AH1, OR2AT2, OR2AT2B, OR2AV10, OR2AZ3, OR2AZ3B, OR2B37, OR2B8K, OR2BB11,
OR2BB12, OR2D37, OR2G7B, OR2H18, OR2H19, OR2H20, OR2J1, OR2J3, OR2J3B, OR2J3D, OR2R3, OR2U5, OR2W1, OR3A1, OR3A2, OR3A2C, OR4A2, OR4A2B, OR4A2H, OR4A47AA, OR4A47AC, OR4A47R, OR4A47V, OR4C1, OR4C10,
OR4C10G, OR4C178, OR4C185, OR4C188, OR4C1E, OR4C1F, OR4C1J, OR4C1L, OR4C1N, OR4C3, OR4D1, OR4D1B, OR4D2, OR4D2B, OR4D2D, OR4D2E, OR4D2F, OR4D2G, OR4F1, OR4F13, OR4F14G, OR4F14H, OR4F14I, OR4F14J, OR4F1C,
OR4F1D, OR4F58B, OR4F70, OR4F73, OR4G10, OR4G21, OR4K13, OR4K16P, OR4K54, OR4L16, OR4L19, OR4S1, OR51A24, OR51A3, OR51A42, OR51A42B, OR51A5, OR51AC4, OR51E1, OR51F16, OR51F23, OR51K7, OR51L15, OR51L22, OR51Q1,
OR51V1, OR51V1B, OR51V1D, OR52AE11, OR52AE12, OR52E1, OR52E18, OR52E1B, OR52E4, OR52L1, OR52L2, OR52N1C, OR52N2, OR52N2G, OR52N2H, OR52N4, OR52N4I, OR52N5B, OR52S24, OR52S24B, OR52Z17, OR56A3, OR56A3G, OR56A3H, OR56A4E,
OR56A9, OR5AC26, OR5AC31, OR5AK29, OR5AK7, OR5AL2, OR5AR1, OR5B140, OR5B144, OR5B145, OR5B150, OR5B2, OR5D14, OR5D18, OR5D77, OR5D79, OR5G34, OR5H13, OR5H29, OR5H30, OR5H33, OR5M10, OR5M11, OR5M13D, OR5M3,
OR5M9, OR5P3, OR5P6, OR5T1, OR5V1, OR5V1C, OR5V2, OR6C1N, OR6C1S, OR6C2, OR6C264, OR6C266, OR6C267, OR6C277, OR6C282, OR6C3, OR6C33, OR6C35, OR6C69G, OR6C74C, OR6C74D, OR6E1C, OR6E1D, OR6K2, OR6Z3,
OR6Z9, OR7A10, OR7A100, OR7A105, OR7A107, OR7A114, OR7A117, OR7A118, OR7A121, OR7A65, OR7A79, OR7A80, OR7A82, OR7A83, OR7A87, OR7A89, OR7A92, OR7A97, OR7A99, OR7C71, OR7D2, OR7E182, OR7E199, OR7E200, OR7E201,
OR7E203, OR7G45, OR7G47, OR7G48, OR7G49, OR7H3, OR8A1D, OR8A1G, OR8B1AE, OR8B1AH, OR8B1AI, OR8B1AJ, OR8B1AK, OR8B1AN, OR8B1R, OR8B1T, OR8B72, OR8G3B, OR8G3C, OR8G3D, OR8G3E, OR8G3F, OR8G5, OR8G5B, OR8H14,
OR8H15, OR8K56, OR8K61, OR8U3, OR9A15, OR9A16, OR9A17, OR9A18, OR9A2, OR9A4, OR9A7, OR9G1, OR9G3, OR9G4, OR9G4D, OR9K1, OR9K15, OR9K2, OR9K2F, OR9K2J, OR9M1, OR9M1D, OR9M6, OR9R3, OR9S23B,
OR9S30, OR9S36B, OR9S37, OR9S39, OR9S42, OR9S43, OR9S43B
